# Pseudoepiphyses of the middle phalanges of the hand

Organism: Homo sapiens
Source: Human Phenotype Ontology gene annotations

A secondary ossification center in the middle phalanges of the hand that is distinct from the normal epiphysis that does not contribute to the longitudinal growth of a tubular bone.

Genes with this phenotype in their diseases (1):
- NPR3 (natriuretic peptide receptor 3): Boudin-Mortier syndrome (OMIM:619543, 4/4)

Identifier: HP:0010264
Parent terms: is a Pseudoepiphyses of the phalanges of the hand; is a Abnormality of the epiphyses of the middle phalanges of the hand
